anaphase-promoting complex
Mus musculus, Gene Ontology annotations

A ubiquitin ligase complex that degrades mitotic cyclins and anaphase inhibitory protein, thereby triggering sister chromatid separation and exit from mitosis. Substrate recognition by APC occurs through degradation signals, the most common of which is termed the Dbox degradation motif, originally discovered in cyclin B.

Identifier: GO:0005680
Synonyms: anaphase promoting complex; cyclosome
Parent terms: is a nuclear ubiquitin ligase complex; is a cullin-RING ubiquitin ligase complex
Aspect: cellular component
Evidence codes: IBA biological aspect of ancestor; IEA electronic annotation; ISO sequence orthology; ISS sequence or structural similarity; TAS traceable author statement

Genes annotated directly (11):
- Anapc10 (anaphase promoting complex subunit 10): part of, TAS PMID:23328397; IEA; ISS; IBA; 1 more
- Anapc11 (anaphase promoting complex subunit 11): is active in, ISO | part of, IEA; ISS; IBA; ISO
- Aurkaip1 (aurora kinase A interacting protein 1): part of, ISS
- Cdc20 (cell division cycle 20): colocalizes with, ISS; IEA; ISO | is active in, ISO | part of, IBA; ISO
- Cdc20b (cell division cycle 20B): part of, IBA
- Cdc26 (cell division cycle 26): part of, IEA; ISO; ISS; IBA
- Fzr1 (fizzy and cell division cycle 20 related 1): part of, IBA
- Mad2l2 (MAD2 mitotic arrest deficient-like 2): colocalizes with, IEA; ISO
- Rbx1 (ring-box 1): part of, TAS PMID:10230407
- Ube2c (ubiquitin-conjugating enzyme E2C): is active in, ISO | part of, ISS; IEA; ISO
- Ube2s (ubiquitin-conjugating enzyme E2S): part of, ISS; ISO

Genes annotated directly: part of, ISS; IBA; IEA; ISO (4):
Cdc16, Anapc2, Anapc7, Cdc27

Genes annotated directly: part of, IEA; ISS; IBA; ISO (7):
Anapc13 Anapc16 Anapc5 Anapc4 Anapc1 Cdc23 Anapc15
